Gene set: GOBP_NEGATIVE_REGULATION_OF_PEPTIDASE_ACTIVITY
Species: Homo sapiens
Database: MSigDB 2026.2.Hs, GO biological process
Description: negative regulation of peptidase activity
Exact source: GO:0010466

Members (12):
ECM1, EPPIN, CR1, CRB2, SERPINB1, SPOCK3, SERPINB8, MMP2, TIMP2, TIMP1, FETUB, SERPINB13
